# Cancer associated fibroblast(CAF), Lymph node

Organism: Homo sapiens
Source: CellMarker 2.0
Tissue: Lymph node
Condition: normal

Marker genes (1):
- FAP (fibroblast activation protein alpha): experiment (PMID 32580941)

Papers: Distinctive Subpopulations of Stromal Cells Are Present in Human Lymph Nodes Infiltrated with Melanoma. Cancer immunology research 2020 (PMID 32580941)
